Organism: Homo sapiens
Source: miEAA, miRTarBase mature

microRNAs (1):
- hsa-miR-26b-5p

microRNA set: TMEM187
